Organism: Homo sapiens
Source: Harmonizome dataset InterPro Predicted Protein Domain Annotations
Set type: protein domain
Association: protein-protein domain associations by sequence similarity to domain signatures
Measurement: association by computational motif search

Genes (7):
BMPR1A, ACVRL1, ACVR1, ACVR1B, TGFBR1, ACVR1C, BMPR1B

Gene set: TGF beta receptor, GS motif
Link: https://www.ebi.ac.uk/interpro/entry/IPR003605
